microRNA set: Rpl31
Species: Mus musculus
Database: miEAA, miRTarBase mature

microRNAs (3):
- mmu-miR-1195
- mmu-miR-1199-5p
- mmu-miR-3089-5p
